Organism: Rattus norvegicus
Source: miEAA, GO Annotations indirect mature

microRNAs (1):
rno-miR-290

microRNA set: regulation of stress-activated MAPK cascade (GO:0032872)
